C11orf57
Homo sapiens, Enrichr library BioPlex 2017

Set type: proteins that physically interact with the named protein or belong to its complex
Resource: http://bioplex.hms.harvard.edu/

Genes (71):
ACIN1 AP2A1 AQR BCL2L2 BUD31 C9orf78 CACTIN CASC3 CCDC9 CDC40 CLK2 CLK3 CRNKL1 CSNK2A1 CSNK2A2 CSNK2B CWC22 DHX35 DHX8 EIF4A3 ESS2 FGF8 FYTTD1 GPALPP1 GPATCH1
HNRNPC HNRNPCL1 IK ISY1 JMJD6 MACROH2A2 MAGOH MECP2 MKRN2 NCBP1 NKAP NKTR NOS1AP NSUN4 PABPN1 PDGFB PNN PPIE PPIG PRP4K PRPF38A RALY RBM22 RNPS1 SCAF1
SF3A1 SF3A2 SF3A3 SNW1 SRRM1 SRRM2 SRSF1 SRSF10 SRSF8 SRSF9 SYF2 THRAP3 TRA2A TRA2B UBTF WDR83 XAB2 YTHDC1 ZC3H11A ZC3H14 ZC3H3
